Compound: DESMETHOXYYANGONIN
Species: Homo sapiens
Database: Probes & Drugs

Targets (5):
- CYP3A4 (cytochrome P450 family 3 subfamily A member 4): biochemical pActivity 4.8
- SMN1 (survival of motor neuron 1, telomeric): biochemical pActivity 5.05
- HPGD (15-hydroxyprostaglandin dehydrogenase): biochemical pActivity 4.95
- ALDH1A1 (aldehyde dehydrogenase 1 family member A1): biochemical pActivity 4.5
- TP53 (tumor protein p53): biochemical pActivity 4.9
